Organism: Homo sapiens
Source: Enrichr library Rummagene signatures
Set type: gene sets mined from supplementary tables of open-access papers
Resource: https://rummagene.com/

Labelled down (18):
MTARC1, SERPINB8, FKBP1C, EMX2, PPARGC1B, FHL1, CSPG4, DNAJB9, SEMA3G, SHOX2, PIK3R3, FKBP1A, GLI2, COXFA4, THBS3, CLU, PLAU, RFLNA

Set: PMC9538974-JCB 202111137 TableS3.xlsx-AD16 EX527 Down Genes GO BP-Unnamed 97
Study: PMC9538974
